Organism: Homo sapiens
Source: DSigDB
Evidence: PubChem bioassay activity

Targets (1):
- DRD1 (dopamine receptor D1)

Compound: lactulose
